MAP4K5 (Homo sapiens): relations recorded in curated interaction databases

MAP4K5 interacts with ABL1 (HPRD) [PMID 9949177]; AKR1A1 (BioGRID) [PMID 33961781]; ALK (IntAct/BioGRID) [PMID 35384245]; ARF6 (BioGRID) [PMID 34079125]; BCR (HPRD) [PMID 9949177]; BPIFA1 (BioGRID) [PMID 32640226]; C11orf52 (BioGRID) [PMID 34079125]; C8orf33 (BioGRID) [PMID 32640226]; CACYBP (BioGRID) [PMID 32640226]; CANX (IntAct/BioGRID) [PMID 29568061]; CARM1 (IntAct/BioGRID) [PMID 32707033]; CAV1 (BioGRID) [PMID 34079125]; CDC37 (BioGRID) [PMID 32640226]; CDRT15 (IntAct/BioGRID) [PMID 26186194, 28514442, 33961781]; COPS5 (IntAct/BioGRID) [PMID 20936779]; CRK (IntAct/BioGRID/HPRD) [PMID 9788432, 10648385, 19380743, 32640226]; CRKL (IntAct/BioGRID/HPRD) [PMID 9788432, 10648385, 32640226]; CTTN (BioGRID) [PMID 32640226]; CXADR (BioGRID) [PMID 34079125]; D2HGDH (BioGRID) [PMID 35831314]; DBNL (BioGRID) [PMID 32640226]; DIRAS3 (BioGRID) [PMID 34079125]; DNAJC5 (BioGRID) [PMID 33957083]; DPP4 (BioGRID) [PMID 34709727]; E2F1 (BIND) [PMID 12808131].
MAP4K5 interacts with EBAG9 (BioGRID) [PMID 34079125]; EGFR (IntAct/BioGRID) [PMID 25754235, 35384245]; EIF1AD (BioGRID) [PMID 32640226, 33961781]; ELAVL1 (BioGRID) [PMID 19322201]; EPHA5 (IntAct/BioGRID) [PMID 35384245]; EPHA7 (IntAct/BioGRID) [PMID 35384245]; FGFR1 (IntAct/BioGRID) [PMID 35384245]; FYN (IntAct) [PMID 17474147]; GJA1 (BioGRID) [PMID 34079125]; GRB2 (IntAct/BioGRID/HPRD) [PMID 9788432, 17474147, 20936779, 21706016, 28514442, 32640226 and 3 more]; GTF2H1 (BioGRID) [PMID 35831314]; H1-2 (IntAct/BioGRID) [PMID 30021884]; HCK (IntAct/BioGRID) [PMID 20936779]; HNRNPU (IntAct/BioGRID) [PMID 30021884]; HSPA1A (BioGRID) [PMID 36736316]; HSPA1B (BioGRID) [PMID 36736316]; HSPA7 (BioGRID) [PMID 36736316]; KRAS (BioGRID) [PMID 34079125]; LAMTOR1 (BioGRID) [PMID 34079125]; LRRC14B (BioGRID) [PMID 32640226]; LYN (BioGRID) [PMID 34079125]; LYZ (BioGRID) [PMID 32640226]; MAD2L1 (BioGRID) [PMID 33961781]; MAP4K2 (BioGRID) [PMID 32640226]; MAP4K3 (IntAct/BioGRID) [PMID 28514442, 32640226, 32707033, 33961781].
MAP4K5 interacts with MAX (BIND) [PMID 12808131]; MYC (BIND/BioGRID) [PMID 12808131, 29467282]; NAGA (BioGRID) [PMID 35831314]; NCK1 (IntAct) [PMID 17474147]; NEDD4 (BioGRID) [PMID 19953087]; NTAN1 (BioGRID) [PMID 35831314]; NTRK1 (IntAct/BioGRID) [PMID 25921289, 35384245]; NTRK3 (IntAct/BioGRID) [PMID 35384245]; OCLN (BioGRID) [PMID 34079125]; PARK7 (BioGRID) [PMID 32640226]; PCMT1 (BioGRID) [PMID 32640226]; PIP (BioGRID) [PMID 32640226]; PLEKHA4 (BioGRID) [PMID 31091453]; POU2F1 (BioGRID) [PMID 35831314]; PPM1A (BioGRID) [PMID 26344197]; PPM1B (BioGRID) [PMID 26344197]; PRDX2 (BioGRID) [PMID 32640226]; PRKACA (BioGRID) [PMID 33957083]; PRKN (BioGRID) [PMID 35256949]; PTER (BioGRID) [PMID 36736316]; RAB11A (BioGRID) [PMID 34079125]; RAB35 (BioGRID) [PMID 34079125]; RAB8A (IntAct) [PMID 32227113]; RABGGTB (BioGRID) [PMID 32640226]; RAC1 (BioGRID) [PMID 31871319].
MAP4K5 interacts with RHOB (BioGRID) [PMID 34079125]; ROR2 (IntAct/BioGRID) [PMID 35384245]; RPL30 (BioGRID) [PMID 32640226]; RPL32 (BioGRID) [PMID 32640226]; RPL34 (BioGRID) [PMID 32640226]; RTL1 (BioGRID) [PMID 36736316]; SETDB1 (IntAct/BioGRID) [PMID 21900206]; SH3GL1 (BioGRID) [PMID 32640226]; SHC1 (BioGRID) [PMID 32640226]; SLC16A8 (BioGRID) [PMID 32640226]; SMURF1 (BioGRID) [PMID 20804422]; SNRNP70 (IntAct/BioGRID) [PMID 32707033]; SNRPC (IntAct/BioGRID) [PMID 32707033]; SNX9 (BioGRID) [PMID 32640226]; STT3B (IntAct) [PMID 35384245]; TAF1 (BIND) [PMID 12808131]; TANGO2 (BioGRID) [PMID 35831314]; TANK (HPRD) [PMID 10490605]; TCAF1 (BioGRID) [PMID 32640226]; TP53I3 (BioGRID) [PMID 35831314]; TRAF2 (BioGRID/HPRD) [PMID 10477597]; TRAF7 (BioGRID) [PMID 36736316]; TRIM67 (BioGRID) [PMID 36215168]; TXN (BioGRID) [PMID 32640226]; TYRO3 (BioGRID) [PMID 35384245].
MAP4K5 interacts with YWHAG (BioGRID) [PMID 36736316]; ZNF440 (IntAct/BioGRID) [PMID 20936779]; ZRANB1 (BioGRID) [PMID 35944360].